Germ cells, Brain
Mus musculus, singleCellBase

Subtypes: Pan germ cells
Papers: Conserved properties of dentate gyrus neurogenesis across postnatal development revealed by single-cell RNA sequencing
Tissue: Brain

Markers, PMID 29335606 (1):
Prox1
